microRNA set: Osmr
Species: Mus musculus
Database: miEAA, miRTarBase mature

microRNAs (1):
- mmu-miR-30e-5p
